PMC5082287 F3
Homo sapiens, Enrichr library PFOCR Pathways 2023

Study: PMC5082287
Set type: genes read from a pathway figure of a published paper
Resource: https://pfocr.wikipathways.org/

Genes (15):
TGFB2, SAA1, SVIL, LAMA2, FADS1, TAGLN3, F2R, ZFP91, MEF2C, ITGB1BP2, LAMA5, DMD, MYF5, MEF2A, SAA2
